Compound: PD229583
Species: Homo sapiens
Database: Probes & Drugs

Targets (4):
- ALDH1A1 (aldehyde dehydrogenase 1 family member A1): biochemical pActivity 4.65
- KDM4E (lysine demethylase 4E): biochemical pActivity 4.4
- MAPT (microtubule associated protein tau): biochemical pActivity 4.75
- RORC (RAR related orphan receptor C): biochemical pActivity 5.1
